# neck

Organism: Drosophila melanogaster
Source: Alliance of Genome Resources curated wild-type expression

Structure connecting the head to the body, through which the esophagus, cervical connective, two salivary gland ducts, two tracheal trunks and two stomodeal nerves pass.

Genes expressed here (2):
- unc-4 (unc-4): (adult stage, in situ reporter) PMID:32216875
- VGlut (Vesicular glutamate transporter): (adult stage, in situ reporter) PMID:32216875

Identifier: FBbt:00004550
Parent terms: is a organism subdivision; part of adult prothoracic segment
